Tetrahymena pyriformis: curated Gene Ontology annotations
Source: UniProt-GOA
Evidence codes: EXP inferred from experiment; ISS sequence or structural similarity

ATP hydrolysis activity (molecular function, GO:0016887)
- P10993 (Actin, cytoplasmic): enables, ISS

GTPase activity (molecular function, GO:0003924)
- P10872 (Tubulin alpha chain): enables, ISS

alpha-1,4-glucosidase activity (molecular function, GO:0004558)
- O00906 (Lysosomal acid alpha-glucosidase): enables, EXP PMID:8768433

cytochrome-c oxidase activity (molecular function, GO:0004129)
- COI (Cytochrome c oxidase subunit 1): enables, ISS

phosphoglycerate kinase activity (molecular function, GO:0004618)
- PGK (Phosphoglycerate kinase): enables, ISS

extracellular region (cellular component, GO:0005576)
- O00906: located in, EXP PMID:8768433

lysosome (cellular component, GO:0005764)
- O00906: located in, EXP PMID:8768433

mitochondrial inner membrane (cellular component, GO:0005743)
- COI: located in, ISS
